DNTTIP1 (deoxynucleotidyltransferase terminal interacting protein 1)
Homo sapiens, ChEA3 tissue library, endocrine glands

Content: genes co-expressed with the factor in samples of this tissue

Co-expressed genes (300):
MRPL17 CTD-2528L19.4 PAFAH1B3 ALDOC LGALS7 SPRR2D ZBTB8OSP2 CH17-13I23.3 VILL FAM86C2P ACRV1 TMEM240 RP11-23F23.3 SRM MRTO4 MT1HL1 RP11-448G4.2 RAET1K RP11-618N24.1 RP11-507K13.6 RP3-415N12.1 RPL31P63 MARCHF11 RP11-53I6.1 CTC-260E6.9
PGAM3P RP11-259P6.3 GAGE2E HMGB1P44 HIGD1C RP11-534L6.3 AC105399.2 EDDM3B RPL23AP8 RP11-256G5.1 MT2P1 GAGE2A RP11-107C16.2 OR5AK1P CTD-2014N11.1 RP3-509I19.1 CPA2 RP11-269C4.1 RPL38P4 GAGE12F GAGE12G PCMTD1P1 RPF2P1 SINHCAFP2 NDUFB9P2
BARHL1 GAGE13 HSPE1P1 AC254788.1 SPRR2A RPL17P1 LHX5 PTP4A1P4 ATP5MGP5 RP11-61G24.1 EIF3KP1 PGBD4P8 OR13G1 GOLGA6L11P DYNLL1P6 CTD-2347I17.1 RP11-126O22.10 TRAF6P1 RP11-244N20.7 RP11-283C24.2 RAC1P3 EXOC3L1 MT1B ARPC3P2 RPL23AP6
CTA-253N17.1 ERC2 SAMD7 RMND1 GDF5 SLC25A3P1 RP11-216N21.2 SUB1P3 RANP5 KB-1562D12.3 PPIAP3 FAM220CP CTD-2265D6.2 RP11-323I15.3 RPL11P5 RP11-241F15.7 SOAT2 PPIAP32 STON1-GTF2A1L PSME3 KRTAP3-1 RP11-819M15.2 LRRC55 RPL18AP8 GKAP1
EFHB MT1H DHX9P1 AC104978.1 RP11-671E7.1 RPL31P33 KCTD9P1 RP5-1120P11.4 LILRB3 OR2J3 RAC1P5 SLC39A5 RP11-157L10.1 PSMC1P9 AC092642.1 COX7A2P2 NAP1L4P3 NACA2 CASP7 RP11-476M19.1 RPL23AP80 DPPA5 FAM220BP RPS20P14 RPS15AP38
AP000797.2 AC072061.2 RBMS1P1 RP11-297B17.2 UBA52P5 RPL17P43 RPL7P39 RP11-768G7.1 CYP2D7 AP000361.2 RP11-445N18.3 MED16 SCGB2A1 TPSG1 CRHR1 TRIM55 SPINDOC PRTN3 HSPE1P18 DBIL5P2 WBP4 SLC17A7 AZU1 RP11-764I5.1 PRRT1
ACKR4 NDUFAF4P3 SNRPCP20 NAT2 YWHAEP7 MAGOH CTC-281F24.2 CCDC28A EMBP1 RPS6P22 NKX1-2 COL24A1 RPS15AP40 CUZD1 ARHGAP42 CELA3B AOX2P RP11-163G10.2 RPL12P28 BRPF1 UQCRBP1 AC079922.2 ABCG5 RPS10P16 CXXC1P1
CALM2P3 PHACTR2P1 RP11-2J18.1 MACO1 ALDOAP1 FBXW10B AC005682.6 RP11-460G11.2 RP11-436H11.1 FMO4 AC009517.2 RP1-34B20.4 MIIP RP11-259F16.3 ECT2L TSLIG1 POLR3GL RP11-241F15.1 RP11-296O14.1 RPL32P28 RP11-299L17.1 RP3-467N11.2 RPS10P27 UBE2M CTD-2022H16.3
PRAP1 GAPDHP29 RP11-259P15.3 RPS2P48 RP11-201K10.3 ORMDL2 RP11-480N24.4 UBLCP1 KLRC1 AC111155.1 RP11-399N22.3 TTC27 RPL26P37 CTD-2013N17.1 CCDC22 CSNK1A1P1 CARMIL3 CTC-278L1.1 RPL23AP91 GOLM2P1 AMPH ATP5MGP2 MTM1 TRIAP1 COX4I1P1
RP11-60C6.5 CMC1 COPS6 GOLGA6L17P RP11-416L21.1 RP11-260N14.1 MRPL27 HSPA8P16 HHLA2 YWHAZP5 FAHD2CP NAP1L1P3 RP11-337A23.5 RPP25 TMED1 RPS26P54 SGTA ARV1 HMGN2P3 RPL19P20 RP11-177A2.5 RPS15AP11 RP11-520P18.1 RPL5P27 RIOK2
SUPT4H1 RP11-405A12.1 NDUFB10P1 RPL23AP17 MTCYBP19 RFC4 HSPE1P9 EIF1P3 RP11-112N23.1 BMS1P8 RPL7P58 UBBP2 GAGE1 LIX1 DDX11L16 PPP1R14BP3 RPS27L CCDC73 MRPL18 MAGOHB NPM1P42 PMM1 RPS2P44 RPS8P3 UBE2K
SLC35G5 MRPL32 GPKOW POLR2F CRLS1 NBPF17P SPRR2F RPS27P27 EIF4EBP3 ATP5MC1P7 YWHAEP5 PSD TCEA2 BRMS1L BLOC1S2 AC006445.7 TMEM126A EEF1A1P33 SF3B2 AC007365.4 TIMM23 CTNNA3 CZIB MTCYBP16 RP11-545E8.1
